Phacomatosis fourth
Homo sapiens, Enrichr library Rare Diseases GeneRIF Gene Lists

Set type: genes associated with a disease
Resource: https://www.ncbi.nlm.nih.gov/gene/about-generif

Genes (9):
RET, NF1, SDHD, CD47, ATM, SDHB, VHL, CD200, PMS2
